Organism: Candida albicans SC5314
Source: Gene Ontology annotations
Aspect: cellular component
Evidence codes: IBA biological aspect of ancestor

Genes annotated directly (1):
- CAALFM_C500150CA (karyopherin alpha): part of, IBA

GO term: NLS-dependent protein nuclear import complex
A dimer consisting of an alpha and a beta-subunit that imports proteins with an NLS into the nucleus through a nuclear pore.
Identifier: GO:0042564
Parent terms: is a nucleocytoplasmic transport complex
